Gene set: BRDT
Species: Homo sapiens
Database: Harmonizome dataset Pathway Commons Protein-Protein Interactions
Description: bromodomain, testis-specific. BRDT is similar to the RING3 protein family. It possesses 2 bromodomain motifs and a PEST sequence (a cluster of proline, glutamic acid, serine, and threonine residues), characteristic of proteins that undergo rapid intracellular degradation. The bromodomain is found in proteins that regulate transcription. Several transcript variants encoding multiple isoforms have been found for this gene. [provided by RefSeq, Jun 2011] (NCBI Entrez Gene Database, 676)
Link: http://www.ncbi.nlm.nih.gov/gene/676
Set type: interacting protein
Association: protein-protein associations from low-throughput or high-throughput protein-protein interaction data
Measurement: association by data aggregation

Genes (5):
CCNT1 CDK9 H4C6 UBC VAV2
